GO term: tongue morphogenesis
Species: Mus musculus
Database: Gene Ontology annotations
Description: The process in which the anatomical structures of the tongue are generated and organized. The tongue is the movable, muscular organ on the floor of the mouth of most vertebrates, in man other mammals is the principal organ of taste, aids in the prehension of food, in swallowing, and in modifying the voice as in speech.
Identifier: GO:0043587
Synonyms: lingua morphogenesis
Parent terms: is a sensory organ morphogenesis; part of tongue development
Child terms with annotated genes: fungiform papilla morphogenesis (6)
Aspect: biological process
Evidence codes: IEA electronic annotation; IMP mutant phenotype; ISO sequence orthology

Genes annotated directly (8):
- Tbx1 (T-box 1): involved in, IMP PMID:18816858
- Shh (sonic hedgehog signaling molecule): involved in, ISO
- Hoxc13 (homeobox C13): acts upstream of or within, IMP PMID:9420327
- Krt13 (keratin 13): involved in, IEA
- Cyp26b1 (cytochrome P450, family 26, subfamily b, polypeptide 1): involved in, IMP PMID:18816858
- Fuz (fuzzy planar cell polarity protein): acts upstream of or within, IMP PMID:27158779
- Intu (inturned planar cell polarity protein): involved in, IEA
- Wdpcp (WD repeat containing planar cell polarity effector): acts upstream of or within, IMP PMID:27158779 | involved in, IEA

Further genes annotated to more specific terms (5):
Ctnnb1, Hdac1, Hdac2, Six1, Six4
